Hrd1p ubiquitin ligase ERAD-L complex
Mus musculus, Gene Ontology annotations

A multiprotein complex that recognizes and ubiquitinates proteins with misfolded luminal domains during ER-associated protein degradation (ERAD). In S. cerevisiae, this complex contains the ubiquitin ligase Hrd1p.

Identifier: GO:0000839
Parent terms: is a Hrd1p ubiquitin ligase complex
Aspect: cellular component
Evidence codes: IEA electronic annotation; ISO sequence orthology; ISS sequence or structural similarity

Genes annotated directly (2):
- Sel1l (sel-1 suppressor of lin-12-like (C. elegans)): part of, ISS; IEA; ISO
- Syvn1 (synovial apoptosis inhibitor 1, synoviolin): part of, ISS; ISO
